negative regulation of protein-containing complex disassembly
Mus musculus, Gene Ontology annotations

Any process that stops, prevents, or reduces the frequency, rate or extent of protein complex disassembly, the disaggregation of a protein complex into its constituent components.

Identifier: GO:0043242
Synonyms: down regulation of protein complex disassembly; down-regulation of protein complex disassembly; downregulation of protein complex disassembly
Parent terms: is a regulation of protein-containing complex disassembly; is a negative regulation of cellular component organization
Regulates: negatively regulates protein-containing complex disassembly
Child terms with annotated genes: negative regulation of termination of DNA-templated transcription (3); negative regulation of autophagosome maturation (5); negative regulation of protein depolymerization (74)
Aspect: biological process
Evidence codes: IEA electronic annotation; ISO sequence orthology

Genes annotated directly (3):
- Hdac6 (histone deacetylase 6): involved in, IEA; ISO
- Tnf (tumor necrosis factor): involved in, ISO
- Irak3 (interleukin-1 receptor-associated kinase 3): involved in, IEA; ISO

Further genes annotated to more specific terms (81):
- Gsn (gelsolin)
- Bbof1 (basal body orientation factor 1)
- Gas2l2 (growth arrest-specific 2 like 2)
- Specc1l (sperm antigen with calponin homology and coiled-coil domains 1-like)
- Ttbk2 (tau tubulin kinase 2)
- Capza2 (capping actin protein of muscle Z-line subunit alpha 2)
- Capza3 (capping actin protein of muscle Z-line subunit alpha 3)
- Ckap2 (cytoskeleton associated protein 2)
- Apc2 (APC regulator of WNT signaling pathway 2)
- Ubqln4 (ubiquilin 4)
- Twf1 (twinfilin actin binding protein 1)
- Add3 (adducin 3)
- Tmod4 (tropomodulin 4)
- Camsap3 (calmodulin regulated spectrin-associated protein family, member 3)
- Map6d1 (MAP6 domain containing 1)
- Evl (Ena-vasodilator stimulated phosphoprotein)
- Camsap2 (calmodulin regulated spectrin-associated protein family, member 2)
- Camsap1 (calmodulin regulated spectrin-associated protein 1)
- Clasp1 (CLIP associating protein 1)
- Tpm1 (tropomyosin 1, alpha)
- Lima1 (LIM domain and actin binding 1)
- Rdx (radixin)
- Hdgfl3 (HDGF like 3)
- Svil (supervillin)
- Arhgef2 (Rho/Rac guanine nucleotide exchange factor 2)
- Scaf8 (SR-related CTD-associated factor 8)
- Map2 (microtubule-associated protein 2)
- Tmod1 (tropomodulin 1)
- Add1 (adducin 1)
- Per2 (period circadian clock 2)
- Scin (scinderin)
- Katnb1 (katanin p80 (WD40-containing) subunit B 1)
- Gas2l1 (growth arrest-specific 2 like 1)
- Apc (APC, WNT signaling pathway regulator)
- Clasp2 (CLIP associating protein 2)
- Mid1 (midline 1)
- Lmod3 (leiomodin 3 (fetal))
- Rubcn (RUN domain and cysteine-rich domain containing, Beclin 1-interacting protein)
- Trim54 (tripartite motif-containing 54)
- Ccdc88c (coiled-coil domain containing 88C)
- Lmod1 (leiomodin 1 (smooth muscle))
- Clec16a (C-type lectin domain family 16, member A)
- Cfl1 (cofilin 1, non-muscle)
- Wdr47 (WD repeat domain 47)
- Avil (advillin)
- Capza1b (capping actin protein of muscle Z-line subunit alpha 1B)
- Map1a (microtubule-associated protein 1 A)
- Rp1 (retinitis pigmentosa 1 (human))
- Vil1 (villin 1)
- Diaph3 (diaphanous related formin 3)
- Bmerb1 (bMERB domain containing 1)
- Tmem39a (transmembrane protein 39a)
- Tmod2 (tropomodulin 2)
- Vill (villin-like)
- Phf23 (PHD finger protein 23)
- Eps8 (EGFR pathway substrate 8)
- Map1b (microtubule-associated protein 1B)
- Plekhh2 (pleckstrin homology, MyTH4 and FERM domain containing H2)
- Capza1 (capping actin protein of muscle Z-line subunit alpha 1)
- Tmod3 (tropomodulin 3)
- Swap70 (SWA-70 protein)
- Taok1 (TAO kinase 1)
- Mid1ip1 (Mid1 interacting protein 1 (gastrulation specific G12-like (zebrafish)))
- Shroom2 (shroom family member 2)
- Nav3 (neuron navigator 3)
- Cib1 (calcium and integrin binding 1)
- Twf2 (twinfilin actin binding protein 2)
- Fgf13 (fibroblast growth factor 13)
- Capg (capping actin protein, gelsolin like)
- Scaf4 (SR-related CTD-associated factor 4)
- Capzb (capping actin protein of muscle Z-line subunit beta)
- Pik3ca (phosphatidylinositol-4,5-bisphosphate 3-kinase catalytic subunit alpha)
- Atxn7 (ataxin 7)
- Spef1 (sperm flagellar 1)
- Flii (flightless I actin binding protein)
- Tpx2 (TPX2, microtubule-associated)
- Lmod2 (leiomodin 2 (cardiac))
- Eml4 (echinoderm microtubule associated protein like 4)
- Add2 (adducin 2)
- Stmn2 (stathmin-like 2)
- Ckap2l (cytoskeleton associated protein 2-like)
